GO term: positive regulation of matrix metallopeptidase secretion
Species: Sus scrofa
Database: Gene Ontology annotations
Description: Any process that activates or increases the frequency, rate or extent of matrix metallopeptidase secretion.
Identifier: GO:1904466
Synonyms: positive regulation of MMP secretion; up regulation of matrix metallopeptidase secretion; up regulation of MMP secretion; up-regulation of matrix metallopeptidase secretion; up-regulation of MMP secretion; upregulation of matrix metallopeptidase secretion
Parent terms: is a positive regulation of protein secretion; is a regulation of matrix metallopeptidase secretion
Regulates: positively regulates matrix metallopeptidase secretion
Aspect: biological process
Evidence codes: IEA electronic annotation

Genes annotated directly (2):
- TLR2 (toll like receptor 2): involved in, IEA
- TLR4 (toll like receptor 4): involved in, IEA
